Organism: Caenorhabditis elegans
Source: WormEnrichr library GO Biological Process AutoRIF
Set type: genes linked to the term through PubMed papers that mention both

Genes (56):
acbp-1, acdh-1, acdh-11, acer-1, acox-1.1, acox-1.2, acs-1, acs-2, acs-20, acs-22, acs-4, acs-7, adh-1, ahcy-1, cblc-1, cra-1, daf-12, daf-16, daf-22, dgat-2, eef-2, enpl-1, F15E6.3, fard-1, fat-6,
fat-7, ftt-2, gst-4, hsp-4, icl-1, K07C5.2, klf-3, let-721, maa-1, mboa-6, mboa-7, mce-1, mdt-15, mmaa-1, mmab-1, mmcm-1, mpk-1, ndx-8, nhr-23, nhr-25, nhr-64, pcca-1, pccb-1, prdx-2, prx-5,
ran-1, sbp-1, tcer-1, vit-2, vit-5, xnd-1

Set: acyl-CoA metabolic process (GO:0006637)
